SOX18 (SRY-box transcription factor 18)
Homo sapiens, ChEA3 tissue library, upper GI

Content: genes co-expressed with the factor in samples of this tissue

Co-expressed genes (300):
NALF2, CBLN3, HORMAD1, BCLAF1P2, PPIAP23, KB-1907C4.2, SNRPCP11, SNRPCP10, CTD-2108O9.4, AC009237.11, RPL23AP38, TUBB3P1, RPL23AP75, ZNF735, H2AZP4, RPL5P35, AF186192.5, RP1-140J1.4, RP1-308E4.1, RPS12P24, GAGE12E, ZFP91-CNTF, SUMO1P1, MEMO1P3, MRGPRX1,
RP11-71H17.1, SGO1P2, CTD-2248H3.1, THPO, GRP, RP11-240B13.2, MRGPRX2, SETP6, RP11-255M6.1, PAQR9, RBPMS2, RP11-267J23.4, LGI3, PDCL3P6, KRT18P36, RP11-309L24.6, MTND4P16, RPL12P20, RPL5P27, TMSB10P1, NYAP1, SIRPB2, RP11-435F17.1, CACNA1B, PTMAP3,
SLC6A17, DTX1, MTND2P29, RP11-651P23.2, POM121L9P, DRD2, OR7E55P, MYH1, RP11-94D20.1, RP11-157K17.5, LINGO3, AC013470.6, TENT4B, OTUD4P1, IL12RB2, MTCO1P12, TCEA1P4, NKAIN2, GLP1R, TH, CTD-2179L22.1, RPL5P14, RCC2P4, RPL5P26, LINC00265-2P,
SHANK3, CPNE8, FTH1P12, ABCA11P, FAM131C, PARP1P1, KCNMB3P1, ZNF436, PRKXP1, LHX2, SCRT1, FAM8A1, RBMX, PAX4, RPL23AP93, NRGN, IL6R, CD93, ELAVL2, RPS12P21, RPS4XP14, PARL, LYSMD1, PPP1R16B, TAFA5,
RP11-514O12.4, AC104131.1, RP11-2H8.4, FSHR, OR13D1, SPATA31F1, NUS1P3, FZD4, KRTAP4-16, RAP2CP1, ACTN4P1, RP11-173E2.1, CYP2D8P, MPRIPP1, MTND4LP30, RHOQP3, SPATA2L, RP11-85G20.1, STAC, TOMM40L, FOXO3B, FAM120A2P, LGMNP1, P2RY12, RPS4XP18,
RABGGTB, FLT4, RPS13P2, GUCA1B, MXRA7, RP11-481H12.1, KCNA2, KBTBD11, PODXL, HAUS6P1, AC079753.4, GJD3, CTD-2207O23.10, SAMD5, TBX4, S100A4, RPL7P9, PPP1R14A, CLEC2L, PLPPR5, RPS18P1, RPL31P2, ANKRD24, PPIAP15, RP11-1109M24.14,
SOX17, APOD, AP000563.2, KCNAB1, BAGE2, SYNE3, RP11-84O12.2, KCNA5, RP11-693N9.2, SPATA24, PPIAP28, RP11-295K3.1, NEURL1B, RPL23A, ACTBP11, RP11-805F19.4, IQSEC1, ZNF660, KRT8P39, USH1C, PLXNA4, HMGN2P3, TTC12, ATP5MK, RP11-70F11.2,
NEDD8-MDP1, EEF1A1P1, STXBP1, GIMAP8, STAT5B, RP11-47F1.1, ACP2, NFIX, RP11-295B17.6, HNRNPLP2, TMEM198, AC004967.7, BX842568.4, RP1-99E18.2, AC019050.1, RP4-640E24.1, RP1-159A19.3, AC006445.6, TEK, ANO2, RP11-6C10.1, MRC1, TAS2R10, JAKMIP3, KLHL14,
TBCAP2, LDLRAD2, NUAK1, HNRNPA1P55, RP11-887P2.3, SHLD2P1, ZNF35, RAMP3, F8A2, KDR, RP5-1106E3.1, PRSS48, ENO1P4, FASLG, CLEC4G, AKAP3, EIF4BP6, PFDN6, GCH1, PIANP, DOCK6, RP11-124G5.1, RP11-101E3.5, RPS4XP22, PTTG2,
EEF1A1P38, RP11-220I1.4, BLTP3A, UBE2A, KLF7, TRO, GGA2, SERPINA5, ZNF763, GIMAP2, TMEM156, IRAK1BP1, RP11-534L20.4, SHKBP1, KXD1, RP11-555K12.1, BEX5, WWTR1, WBP1, ELOBP1, RPL21P24, CLDN5, AGGF1P8, DMTN, FBXO31,
HS6ST1P1, LINC00680, CNPY3, LAGE3P1, MSL2, RP11-701H24.9, CCDC28B, TMEM78, BCL6B, ASIC1, SIAE, CTD-2319I12.10, ACTR1A, GRIA4, SYT2, CTD-2158P22.4, PTPN18, CTD-2554C21.1, MRPS12, STX2, RP11-665C16.9, NOTO, PIWIL4, ICAM2, TRIM60P19,
INKA2, MTND2P26, VIT, RPL12P11, AAK1, GNPTAB, RPL34P27, CD5, MNT, TMEM63C, GRIP2, CDC5L, ZIK1P1, ZNF516, ZIC2, CCBE1, PDIA2, PEX7, AOC4P, PRRT3, GNL3, MRPS7, FOXD3, DCUN1D2, EEF1DP1
